microRNA set: Terpenoid backbone biosynthesis
Species: Homo sapiens
Database: miEAA, miRPathDB KEGG mature

microRNAs (1):
hsa-miR-124-3p
